Organism: Homo sapiens
Source: Harmonizome dataset Pathway Commons Protein-Protein Interactions
Set type: interacting protein
Association: protein-protein associations from low-throughput or high-throughput protein-protein interaction data
Measurement: association by data aggregation

Genes (38):
ACTB, SLC25A6, HSPD1, DDOST, CAPN6, ATP6V0D1, GLB1, CYP11B2, VDAC1, GAPDH, DLST, ALPP, CYP19A1, ATP6V1A, ATP5F1B, HSPA5, GUSB, SLC25A5, ATP5F1A, GBA1, SCARB2, MAOA, FDX1, APOD, PRTN3,
A2M, ASAH1, TPP1, MPO, AZU1, ARL8B, SMAD3, CKMT1A, CTSG, SMAD9, STS, SMAD2, ATP6V1B2

Set: CYP11A1
cytochrome P450, family 11, subfamily A, polypeptide 1. This gene encodes a member of the cytochrome P450 superfamily of enzymes. The cytochrome P450 proteins are monooxygenases which catalyze many reactions involved in drug metabolism and synthesis of cholesterol, steroids and other lipids. This protein localizes to the mitochondrial inner membrane and catalyzes the conversion of cholesterol to pregnenolone, the first and rate-limiting step in the synthesis of the steroid hormones. Two transcript variants encoding different isoforms have been found for this gene. The cellular location of the smaller isoform is unclear since it lacks the mitochondrial-targeting transit peptide. [provided by RefSeq, Jul 2008] (NCBI Entrez Gene Database, 1583)
Link: http://www.ncbi.nlm.nih.gov/gene/1583
